Curated gene-disease associations, DisGeNET
Organism: Homo sapiens
Each line gives the genes, then the name.

ESRP1 -> DEAFNESS, AUTOSOMAL RECESSIVE 109
MPZL2 -> DEAFNESS, AUTOSOMAL RECESSIVE 111
GIPC3 -> DEAFNESS, AUTOSOMAL RECESSIVE 15
OTOG -> DEAFNESS, AUTOSOMAL RECESSIVE 18B
GJB2, GJB6, GJB3 -> DEAFNESS, AUTOSOMAL RECESSIVE 1A (disorder)
MYO7A -> DEAFNESS, AUTOSOMAL RECESSIVE 2
GRXCR1 -> DEAFNESS, AUTOSOMAL RECESSIVE 25
GAB1 -> DEAFNESS, AUTOSOMAL RECESSIVE 26
CLDN14 -> DEAFNESS, AUTOSOMAL RECESSIVE 29
WHRN -> DEAFNESS, AUTOSOMAL RECESSIVE 31
CDC14A -> DEAFNESS, AUTOSOMAL RECESSIVE 32
ESRRB -> DEAFNESS, AUTOSOMAL RECESSIVE 35
ESPN -> DEAFNESS, AUTOSOMAL RECESSIVE 36, WITH OR WITHOUT VESTIBULAR INVOLVEMENT
HGF -> DEAFNESS, AUTOSOMAL RECESSIVE 39 (disorder)
SLC26A4, FOXI1, KCNJ10 -> DEAFNESS, AUTOSOMAL RECESSIVE 4, WITH ENLARGED VESTIBULAR AQUEDUCT
ILDR1 -> DEAFNESS, AUTOSOMAL RECESSIVE 42 (disorder)
ADCY1 -> DEAFNESS, AUTOSOMAL RECESSIVE 44
CIB2 -> DEAFNESS, AUTOSOMAL RECESSIVE 48
MARVELD2 -> DEAFNESS, AUTOSOMAL RECESSIVE 49
PDZD7 -> DEAFNESS, AUTOSOMAL RECESSIVE 57
PJVK -> DEAFNESS, AUTOSOMAL RECESSIVE 59
TMIE -> DEAFNESS, AUTOSOMAL RECESSIVE 6
SLC26A5 -> DEAFNESS, AUTOSOMAL RECESSIVE 61
LRTOMT -> DEAFNESS, AUTOSOMAL RECESSIVE 63
DCDC2 -> DEAFNESS, AUTOSOMAL RECESSIVE 66
S1PR2 -> DEAFNESS, AUTOSOMAL RECESSIVE 68
PNPT1 -> DEAFNESS, AUTOSOMAL RECESSIVE 70
MSRB3 -> DEAFNESS, AUTOSOMAL RECESSIVE 74
SYNE4 -> DEAFNESS, AUTOSOMAL RECESSIVE 76
LOXHD1 -> DEAFNESS, AUTOSOMAL RECESSIVE 77 (disorder)
PTPRQ -> DEAFNESS, AUTOSOMAL RECESSIVE 84A
OTOGL -> DEAFNESS, AUTOSOMAL RECESSIVE 84B
TBC1D24 -> DEAFNESS, AUTOSOMAL RECESSIVE 86
ELMOD3 -> DEAFNESS, AUTOSOMAL RECESSIVE 88
KARS1 -> DEAFNESS, AUTOSOMAL RECESSIVE 89
SERPINB6 -> DEAFNESS, AUTOSOMAL RECESSIVE 91
CABP2 -> DEAFNESS, AUTOSOMAL RECESSIVE 93
MET -> DEAFNESS, AUTOSOMAL RECESSIVE 97
TSPEAR -> DEAFNESS, AUTOSOMAL RECESSIVE 98
RDX -> DEAFNESS, AUTOSOMAL RECESSIVE, 24
